Organism: Homo sapiens
Source: miEAA, NPInter mature

microRNAs (54):
- hsa-miR-1-3p
- hsa-miR-101-3p
- hsa-miR-106a-3p
- hsa-miR-1238-3p
- hsa-miR-1245a
- hsa-miR-1278
- hsa-miR-1284
- hsa-miR-1323
- hsa-miR-137-3p
- hsa-miR-142-3p
- hsa-miR-1976
- hsa-miR-200b-3p
- hsa-miR-200c-3p
- hsa-miR-203a-3p
- hsa-miR-2052
- hsa-miR-206
- hsa-miR-219a-1-3p
- hsa-miR-28-3p
- hsa-miR-300
- hsa-miR-30a-3p
- hsa-miR-30b-3p
- hsa-miR-30c-1-3p
- hsa-miR-30d-3p
- hsa-miR-30e-3p
- hsa-miR-3121-3p
- hsa-miR-3125
- hsa-miR-338-3p
- hsa-miR-340-3p
- hsa-miR-361-3p
- hsa-miR-369-3p
- hsa-miR-381-3p
- hsa-miR-382-3p
- hsa-miR-410-3p
- hsa-miR-4264
- hsa-miR-4271
- hsa-miR-4275
- hsa-miR-4289
- hsa-miR-429
- hsa-miR-4330
- hsa-miR-450a-1-3p
- hsa-miR-508-3p
- hsa-miR-509-3p
- hsa-miR-548o-3p
- hsa-miR-570-3p
- hsa-miR-613
- hsa-miR-622
- hsa-miR-653-5p
- hsa-miR-659-3p
- hsa-miR-668-3p
- hsa-miR-7-2-3p
- hsa-miR-760
- hsa-miR-877-3p
- hsa-miR-921
- hsa-miR-98-5p

microRNA set: TM4SF1
